# cargo receptor activity

Organism: Sus scrofa
Source: Gene Ontology annotations
Aspect: molecular function
Evidence codes: IBA biological aspect of ancestor; IEA electronic annotation

Binding specifically to a substance (cargo) to deliver it to a transport vesicle. Cargo receptors span membranes (for instance the plasma membrane or the endoplasmic reticulum membrane), binding simultaneously to cargo molecules and coat adaptors, to efficiently recruit the cargo molecules to nascent vesicles.

Genes annotated directly (1):
- DAB2 (DAB adaptor protein 2): enables, IBA; IEA

Genes annotated directly: enables, IEA (12):
- CD44 (CD44 molecule)
- HMMR (hyaluronan mediated motility receptor)
- IGF2R (insulin like growth factor 2 receptor)
- LOC100521743 (cubilin-like)
- LYVE1 (lymphatic vessel endothelial hyaluronan receptor 1)
- M6PR (mannose-6-phosphate receptor, cation dependent)
- MIA3 (MIA SH3 domain ER export factor 3)
- MRC1 (mannose receptor C-type 1)
- MSR1 (macrophage scavenger receptor 1)
- SDC1 (syndecan 1)
- SURF4 (surfeit 4)
- VLDLR (very low density lipoprotein receptor)

Genes annotated directly: enables, IBA (5):
- A0A5G2R6E5
- AMN (amnion associated transmembrane protein)
- CNIH1 (cornichon family AMPA receptor auxiliary protein 1)
- CNIH3 (cornichon family AMPA receptor auxiliary protein 3)
- CNIH4 (cornichon family AMPA receptor auxiliary protein 4)

Further genes annotated to more specific terms (43):
- A0A286ZUU1
- A0A287A4N3
- A0A287AJS7
- A0A287AM38
- A0A4X1TT69
- A0A8W4FEE8
- A0A8W4FP70
- ABCA1 (ATP binding cassette subfamily A member 1)
- ABCA7 (ATP binding cassette subfamily A member 7)
- ACKR3 (atypical chemokine receptor 3)
- ACKR4 (atypical chemokine receptor 4)
- APOBR (apolipoprotein B receptor)
- CD163 (CD163 molecule)
- CD6 (CD6 molecule)
- CXCL16 (C-X-C motif chemokine ligand 16)
- ENDOU (endonuclease, poly(U) specific)
- ENPP1 (ectonucleotide pyrophosphatase/phosphodiesterase 1)
- ENPP2 (ectonucleotide pyrophosphatase/phosphodiesterase 2)
- ILDR1 (immunoglobulin like domain containing receptor 1)
- LDLR (low density lipoprotein receptor)
- LOC100511343 (platelet glycoprotein 4)
- LOC100627089 (antigen WC1.1)
- LOC110258535 (antigen WC1.1)
- LRP10 (LDL receptor related protein 10)
- LRP6 (LDL receptor related protein 6)
- LRP8 (LDL receptor related protein 8)
- MARCO (macrophage receptor with collagenous structure)
- MEGF10 (multiple EGF like domains 10)
- MEGF6 (multiple EGF like domains 6)
- OLR1 (oxidized low density lipoprotein receptor 1)
- SCARB1 (scavenger receptor class B member 1)
- SCARB2 (scavenger receptor class B member 2)
- SCARF1 (scavenger receptor class F member 1)
- SCARF2 (scavenger receptor class F member 2)
- SCART1 (scavenger receptor family member expressed on T cells 1)
- SSC4D (scavenger receptor cysteine rich family member with 4 domains)
- SSC5D (scavenger receptor cysteine rich family member with 5 domains)
- STAB1 (stabilin 1)
- STAB2 (stabilin 2)
- TEX261 (testis expressed 261)
- TFR2 (transferrin receptor 2)
- TFRC (transferrin receptor)
- VTN (vitronectin)

Identifier: GO:0038024
Parent terms: is a molecular_function
Child terms with annotated genes: transferrin receptor activity (2); scavenger receptor activity (31); apolipoprotein receptor activity (2); lipoprotein particle receptor activity (13); COPII receptor activity (2)
